Obesity, Hyperphagia, and Developmental Delay
Rattus norvegicus, Rat Genome Database disease ontology annotations

Identifier: DOID:9008733
Synonyms: OBHD
Parent terms: is a Hyperphagia; is a Developmental Disabilities; is a obesity
Evidence codes: ISO sequence orthology

Genes annotated directly (1):
- Ntrk2 (neurotrophic receptor tyrosine kinase 2): ISO from CTD; ISO from OMIM; ISO from ClinVar PMID:17576681
